Organism: Homo sapiens
Source: Enrichr library MAGMA Drugs and Diseases
Set type: genes mapped to variants associated with a trait
Resource: https://github.com/nybell/drugsets/tree/main/DATA/GENESETS

Genes (9):
DRD1, EHMT2, DRD4, RECQL, CBX1, ADRA2A, DRD5, ADRA2C, ADRA2B

Gene list: Fenoldopam
